Organism: Xenopus tropicalis
Source: Alliance of Genome Resources disease annotations
Evidence codes: IEA electronic annotation

Associated genes (1):
- plce1 (phospholipase C epsilon 1): implicated via orthology, IEA based on PLCE1 (Hsa)

Disease: nephrotic syndrome type 3
A familial nephrotic syndrome characterized by early childhood onset, steroid restance and diffuse mesangial sclerosis in most patients that has material basis in homozygous or compound heterozygous mutation in the PLCE1 gene on chromosome 10q23.
Identifier: DOID:0080382
Synonyms: early-onset nephrotic syndrome type 3; NPHS3; PLCE1-related condition
Parent terms: is a autosomal recessive disease; is a familial nephrotic syndrome
